InterPro Predicted Protein Domain Annotations
Organism: Homo sapiens
Source: Harmonizome
Protein domains predicted for gene products based on sequence similarity to known domain signatures

ERICH6, ERICH6B, FAM194C (FAM194 family)
PELO (Translation release factor pelota)
RPN1 (Ribophorin I)
COX20 (Cox20/FAM36A)
ROGDI (RAVE subunit 2/Rogdi)
SPRR1A, SPRR1B, SPRR3, SPRR4 (Cornifin (SPRR1))
HDIP1 (Uncharacterised domain UPF0547)
NELFB (Cofactor of BRCA1)
FASLG, LTA, LTB, TNF, TNFSF14, TNFSF15 (Tumour necrosis factor)
FAM32A (Protein of unknown function DUF1754, eukaryotic)
PTER (Aryldialkylphosphatase)
ISCA1, ISCA2 (FeS cluster insertion protein)
PGBDF (Domain of unknown function DUF4637)
VPS35L (UPF0505 protein C16ORF62)
CEP76 (CEP76, C2 domain)
SUMF1, SUMF2 (Sulfatase-modifying factor enzyme)
FAM221A, FAM221B (Protein FAM221A/B)
MOCS3 (MoeZ/MoeB)
TIMCC (Protein of unknown function DUF842, eukaryotic)
HTR7 (5-Hydroxytryptamine 7 receptor)
MMP3 (Stromelysin 1)
HTR1D (5-Hydroxytryptamine 1D receptor)
AGO4 (Protein argonaute-4)
RPH3A (Rabphilin-3A)
GPR65 (Psychosine receptor)
PON1 (Paraoxonase1)
HTR2B (5-Hydroxytryptamine 2B receptor)
UXT (Ubiquitously expressed transcript protein UXT)
LMOD2 (Leiomodin-2)
HTR5A (5-Hydroxytryptamine 5A receptor)
